Organism: Caenorhabditis elegans
Source: WormBase anatomy annotations

Genes expressed here (12):
- ges-1 (Gut esterase 1): WBPaper00040986
- rpl-5 (Large ribosomal subunit protein uL18): WBPaper00005281
- hcp-3 (Histone H3-like centromeric protein hcp-3): uncertain, WBPaper00005281
- elt-2 (Transcription factor elt-2): WBPaper00003129
- R144.3 (C2H2-type domain-containing protein): WBPaper00040986
- F53H8.3 (Major facilitator superfamily (MFS) profile domain-containing protein): WBPaper00005281
- myrf-2 (Myelin regulatory factor homolog 2, N-terminal): WBPaper00040986
- cln-3.1 (Battenin): WBPaper00027030
- srh-2 (G protein-coupled receptor;Serpentine Receptor, class H): WBPaper00002197
- nhr-79 (Nuclear hormone receptor family member nhr-79;Nuclear receptor domain-containing protein): WBPaper00005281
- odd-1 (Protein odd-skipped-related 1)
- cpr-1 (Gut-specific cysteine proteinase): WBPaper00003232

Structure: int5L
Intestinal cell
Identifier: WBbt:0004357
Parent terms: is a intestinal cell
